Organism: Mus musculus (genes given as human orthologs)
Source: Harmonizome dataset MGI Mouse Phenotype Associations 2023
Set type: phenotype
Association: gene-phenotype associations from phenotyping studies of knockout mice
Measurement: association by various assays depending on phenotype

Genes (8):
- MEN1 (menin 1)
- VSIR (V-set immunoregulatory receptor)
- PDCD1 (programmed cell death 1)
- ATP8A2 (ATPase phospholipid transporting 8A2)
- PTGS2 (prostaglandin-endoperoxide synthase 2)
- SCGB1A1 (secretoglobin family 1A member 1)
- KCNH6 (potassium voltage-gated channel subfamily H member 6)
- CCPG1 (cell cycle progression 1)

Gene set: pancreas necrosis
morphological changes resulting from pathological death of pancreas tissue; usually due to irreversible damage (Mammalian Phenotype Ontology, MP_0009148)
